GO term: transferase activity, transferring alkyl or aryl (other than methyl) groups
Species: Homo sapiens
Database: Gene Ontology annotations
Description: Catalysis of the transfer of an alkyl or aryl (but not methyl) group from one compound (donor) to another (acceptor).
Identifier: GO:0016765
Synonyms: transferase activity, transferring alkyl or aryl groups, other than methyl groups
Parent terms: is a transferase activity
Child terms with annotated genes: glutathione transferase activity (28); hydroxymethylbilane synthase activity (1); methionine adenosyltransferase activity (2); prenyltransferase activity (17); spermidine synthase activity (1); alkylglycerone-phosphate synthase activity (1); corrinoid adenosyltransferase activity (1); tRNA-uridine aminocarboxypropyltransferase activity (2); spermine synthase activity (1); deoxyhypusine synthase activity (1); N-acylneuraminate-9-phosphate synthase activity (1); tRNA dimethylallyltransferase activity (1); 2-(3-amino-3-carboxypropyl)histidine synthase activity (2); tRNA 4-demethylwyosine alpha-amino-alpha-carboxypropyltransferase activity (1); rRNA small subunit aminocarboxypropyltransferase activity (1)
Aspect: molecular function
Evidence codes: EXP inferred from experiment; IDA direct assay; IEA electronic annotation

Genes annotated directly (2):
- MMACHC (metabolism of cobalamin associated C): enables, EXP PMID:19801555; EXP PMID:21697092
- MMAB (metabolism of cobalamin associated B): enables, IDA PMID:12514191

Genes annotated directly: enables, IEA (7):
COQ2, COX10, DHDDS, FDFT1, FDPS, NUS1, UBIAD1

Further genes annotated to more specific terms (53):
PGGT1B DPH1 MAT1A TSR3 DTWD2 AGPS RABGGTA GSTA4 GSTM1 GGPS1 GSTT4 LTC4S TRIT1 LANCL1 MGST3 GSTM4 NANS GSTP1 GSTA1 PTAR1 GSTM2 DTWD1 GSTK1 GSTM5 GSTA2
HMBS MGST2 GSTT1 GSTTP2 MAT2A MGST1 FNTB GSTT2 ALOX5AP GSTA3 GSTZ1 GSTT2B GSTO1 GSTO2 HPGDS GSTA5 RABGGTB CHM DPH2 SRM PDSS2 PTGES DHPS PDSS1 SMS
FNTA TYW2 GSTM3
